Organism: Bos taurus
Source: Gene Ontology annotations
Aspect: molecular function
Evidence codes: IEA electronic annotation

Genes annotated directly (1):
- AOX1 (aldehyde oxidase 1): enables, IEA

Further genes annotated to more specific terms (2):
- AOX2 (aldehyde oxidase 2)
- AOX4 (aldehyde oxidase 4)

GO term: oxidoreductase activity, acting on the aldehyde or oxo group of donors, oxygen as acceptor
Catalysis of an oxidation-reduction (redox) reaction in which an aldehyde or ketone (oxo) group acts as a hydrogen or electron donor and reduces oxygen.
Identifier: GO:0016623
Parent terms: is a oxidoreductase activity, acting on the aldehyde or oxo group of donors
Child terms with annotated genes: aldehyde oxidase activity (3)
